Organism: Homo sapiens
Source: DisGeNET, all sources
Class: Disease or Syndrome

Score 0.3 or more (1):
- SFRP4 (secreted frizzled related protein 4)

Score 0.1 to 0.3 (15):
- RMRP (RNA component of mitochondrial RNA processing endoribonuclease)
- RUNX2 (RUNX family transcription factor 2)
- EXTL3 (exostosin like glycosyltransferase 3)
- NKX3-2 (NK3 homeobox 2)
- CDKN1C (cyclin dependent kinase inhibitor 1C)
- COL2A1 (collagen type II alpha 1 chain)
- GJA1 (gap junction protein alpha 1)
- POLE (DNA polymerase epsilon, catalytic subunit)
- TGFB1 (transforming growth factor beta 1)
- TRIP11 (thyroid hormone receptor interactor 11)
- LONP1 (lon peptidase 1, mitochondrial)
- POP1 (POP1 ribonuclease P/MRP subunit)
- EPDR1 (ependymin related 1)
- UFSP2 (UFM1 specific peptidase 2)
- TMEM165 (transmembrane protein 165)

Score below 0.1, mostly text-mined (9):
- COL10A1 (collagen type X alpha 1 chain)
- CFAP410 (cilia and flagella associated protein 410)
- ABCC1 (ATP binding cassette subfamily C member 1 (ABCC1 blood group))
- PTH1R (parathyroid hormone 1 receptor)
- PAPSS2 (3'-phosphoadenosine 5'-phosphosulfate synthase 2)
- ANKH (ANKH inorganic pyrophosphate transport regulator)
- MARCKSL1 (MARCKS like 1)
- WLS (Wnt ligand secretion mediator)
- RSPRY1 (ring finger and SPRY domain containing 1)

Disease: Pyle metaphyseal dysplasia
UMLS: C0265294
